Organism: Homo sapiens
Source: Harmonizome dataset Reactome Pathways 2024
Set type: pathway
Association: protein-pathway associations from curated pathways
Measurement: association by literature curation

Genes (28):
- ADCY5 (adenylate cyclase 5)
- ADCY6 (adenylate cyclase 6)
- ADRA2A (adrenoceptor alpha 2A)
- ADRA2C (adrenoceptor alpha 2C)
- CACNA1C (calcium voltage-gated channel subunit alpha1 C)
- CACNA1D (calcium voltage-gated channel subunit alpha1 D)
- CACNA2D2 (calcium voltage-gated channel auxiliary subunit alpha2delta 2)
- CACNB2 (calcium voltage-gated channel auxiliary subunit beta 2)
- CACNB3 (calcium voltage-gated channel auxiliary subunit beta 3)
- GNAI1 (G protein subunit alpha i1)
- GNAI2 (G protein subunit alpha i2)
- GNB1 (G protein subunit beta 1)
- GNB2 (G protein subunit beta 2)
- GNB3 (G protein subunit beta 3)
- GNB4 (G protein subunit beta 4)
- GNB5 (G protein subunit beta 5)
- GNG10 (G protein subunit gamma 10)
- GNG11 (G protein subunit gamma 11)
- GNG12 (G protein subunit gamma 12)
- GNG13 (G protein subunit gamma 13)
- GNG2 (G protein subunit gamma 2)
- GNG3 (G protein subunit gamma 3)
- GNG4 (G protein subunit gamma 4)
- GNG5 (G protein subunit gamma 5)
- GNG7 (G protein subunit gamma 7)
- GNG8 (G protein subunit gamma 8)
- GNGT1 (G protein subunit gamma transducin 1)
- GNGT2 (G protein subunit gamma transducin 2)

Gene set: Adrenaline,noradrenaline inhibits insulin secretion
Link: https://reactome.org/PathwayBrowser/#/R-HSA-400042
